Organism: Xenopus tropicalis
Source: Alliance of Genome Resources disease annotations
Evidence codes: IEA electronic annotation

Associated genes (1):
- kif14 (kinesin family member 14): implicated via orthology, IEA based on KIF14 (Hsa)

Disease: Meckel syndrome 12
A Meckel syndrome that has material basis in a compound heterozygous mutation in the KIF14 gene on chromosome 1q31.
Identifier: DOID:0061297
Synonyms: LETHAL FETAL CEREBRORENOGENITOURINARY AGENESIS/HYPOPLASIA SYNDROME; Meckel syndrome, type 12; MKS12
Parent terms: is a autosomal recessive disease; is a Meckel syndrome; is a cystic kidney disease; is a Encephalocele
